TLR8-AS1 (TLR8 antisense RNA 1)
Homo sapiens, LncTarD

Positively regulated targets (1):
- TLR8 (toll like receptor 8): Ovarian cancer, transcriptional regulation, chemoresistance(+);cell migration(+);NF-kB signaling pathway(+); PMID 32278547
